# Corneal dystrophy, Fuchs' endothelial, 1

Organism: Homo sapiens
Source: DisGeNET, all sources
Class: Disease or Syndrome

Score 0.3 or more (1):
- COL8A2 (collagen type VIII alpha 2 chain)

Score below 0.1, mostly text-mined (8):
TCF4, COX8A, GPR35, JUN, MT-CO2, TGFBI, MMRN1, SBK1

UMLS: C1850959
